FGA (Homo sapiens): relations recorded in curated interaction databases

FGA interacts with ADAM21 (BioGRID) [PMID 33961781]; ADGRG2 (HPRD) [PMID 15174051]; ADRA1B (HPRD) [PMID 15174051]; AGA (HPRD) [PMID 15174051]; AGPAT1 (BioGRID/HPRD) [PMID 15174051, 33961781]; AGTRAP (BioGRID) [PMID 26871637]; AHSG (HPRD) [PMID 15174051]; ALB (IntAct/BioGRID/HPRD) [PMID 15174051]; ALDH2 (IntAct/BioGRID) [PMID 26186194, 28514442, 33961781]; AMPD3 (HPRD) [PMID 15174051]; AP1M1 (HPRD) [PMID 15174051]; AP4E1 (HPRD) [PMID 15174051]; APOA1 (IntAct/BioGRID/HPRD) [PMID 15174051, 25241761]; APOA2 (HPRD) [PMID 15174051]; APOA4 (HPRD) [PMID 15174051]; APOC1 (HPRD) [PMID 15174051]; APOC2 (HPRD) [PMID 15174051]; APOC3 (HPRD) [PMID 15174051]; APOE (HPRD) [PMID 15174051]; APP (BioGRID) [PMID 27221710]; ASB6 (BioGRID) [PMID 24337577]; ASB7 (BioGRID) [PMID 24337577]; ATM (HPRD) [PMID 15174051]; BBC3 (HPRD) [PMID 15174051]; C18orf21 (BioGRID) [PMID 33961781].
FGA interacts with C1QA (HPRD) [PMID 15174051]; C1QBP (IntAct) [PMID 28565870]; C1QC (HPRD) [PMID 15174051]; CABLES1 (HPRD) [PMID 15174051]; CAMTA1 (HPRD) [PMID 15174051]; CCR1 (BioGRID) [PMID 33961781]; CDC45 (HPRD) [PMID 15174051]; CDCP1 (HPRD) [PMID 15174051]; CDH5 (BioGRID/HPRD) [PMID 11900554]; CEP44 (HPRD) [PMID 15174051]; CERS3 (BioGRID) [PMID 33961781]; CFB (HPRD) [PMID 15174051]; CFD (HPRD) [PMID 15174051]; CFH (HPRD) [PMID 15174051]; CHKB (HPRD) [PMID 15174051]; CHRDL2 (BioGRID) [PMID 33961781]; CIR1 (BioGRID) [PMID 33961781]; CLCA2 (HPRD) [PMID 15174051]; CLU (HPRD) [PMID 15174051]; CNMD (HPRD) [PMID 15174051]; CNOT1 (HPRD) [PMID 15174051]; CP (HPRD) [PMID 15174051]; CRB1 (HPRD) [PMID 15174051]; CROT (HPRD) [PMID 15174051]; CST3 (HPRD) [PMID 15174051].
FGA interacts with CTSL (HPRD) [PMID 15174051]; DCD (HPRD) [PMID 15174051]; DDX1 (BioGRID) [PMID 33961781]; DDX19B (IntAct/BioGRID) [PMID 26186194, 28514442]; DERL1 (HPRD) [PMID 15174051]; DGKG (HPRD) [PMID 15174051]; DICER1 (HPRD) [PMID 15174051]; DMD (HPRD) [PMID 15174051]; DNTT (HPRD) [PMID 15174051]; ELOA2 (BioGRID) [PMID 33961781]; ESR2 (BioGRID) [PMID 29509190]; EXOC5 (IntAct/BioGRID) [PMID 32296183]; F13A1 (BioGRID/HPRD) [PMID 10956659]; F13B (IntAct) [PMID 31159152]; F2 (BIND/IntAct/BioGRID/HPRD) [PMID 1560020, 1587268, 1920434, 2133223, 10739913, 15174051 and 1 more]; F7 (HPRD) [PMID 15174051]; FAM20C (IntAct) [PMID 22582013, 26091039]; FAM83C (HPRD) [PMID 15174051]; FANCD2 (BioGRID) [PMID 31180492]; FGB (BIND/IntAct/DIP/BioGRID/HPRD) [PMID 9333233, 9628725, 10074346, 12356313, 14992584, 14992585 and 3 more]; FGG (BIND/IntAct/DIP/BioGRID/HPRD) [PMID 9333233, 9628725, 10074346, 12356313, 14992584, 14992585 and 3 more]; FN1 (BioGRID/HPRD) [PMID 15174051, 23750785]; FNDC1 (BioGRID) [PMID 33961781]; FOXO1 (BioGRID) [PMID 36964488]; GABBR1 (HPRD) [PMID 15174051].
FGA interacts with GARIN5B (HPRD) [PMID 15174051]; GCN1 (HPRD) [PMID 15174051]; GFAP (HPRD) [PMID 15174051]; GJA1 (BioGRID) [PMID 35391932]; GJC2 (HPRD) [PMID 15174051]; GNG8 (BioGRID) [PMID 33961781]; GOT1 (BioGRID) [PMID 33961781]; GRAP2 (HPRD) [PMID 15174051]; GSN (HPRD) [PMID 15174051]; H2BC11 (IntAct/BioGRID) [PMID 28514442, 33961781]; HCN1 (BioGRID) [PMID 33961781]; HP (HPRD) [PMID 15174051]; HPX (HPRD) [PMID 15174051]; HRG (BioGRID/HPRD) [PMID 9276466]; HSP90AA1 (BioGRID) [PMID 31273033]; IGDCC4 (HPRD) [PMID 15174051]; IGHA1 (IntAct) [PMID 15174051]; IGHG1 (IntAct/HPRD) [PMID 15174051]; IGKC (HPRD) [PMID 15174051]; ITGA2 (HPRD) [PMID 15174051]; ITGA2B (BioGRID/HPRD) [PMID 9058485, 11460491]; ITGB3 (BioGRID/HPRD) [PMID 9058485, 11460491]; ITGB5 (HPRD) [PMID 15174051]; ITIH1 (HPRD) [PMID 15174051]; JARID2 (HPRD) [PMID 15174051].
FGA interacts with KCNMA1 (HPRD) [PMID 15174051]; KHDRBS2 (BioGRID) [PMID 17643375]; KLK10 (BioGRID) [PMID 33961781]; KLK3 (HPRD) [PMID 15174051]; KLK6 (IntAct) [PMID 12878203]; KRT1 (HPRD) [PMID 15174051]; KRT10 (HPRD) [PMID 15174051]; KRT13 (HPRD) [PMID 15174051]; KRT14 (HPRD) [PMID 15174051]; KRT16 (HPRD) [PMID 15174051]; KRT18 (IntAct) [PMID 10954706]; KRT5 (HPRD) [PMID 15174051]; KRT6A (HPRD) [PMID 15174051]; KRT6B (HPRD) [PMID 15174051]; KRT9 (HPRD) [PMID 15174051]; LAMP2 (IntAct) [PMID 32814053]; LAT (HPRD) [PMID 15174051]; LDB3 (HPRD) [PMID 15174051]; LGALS3 (BioGRID) [PMID 33961781]; LRP1B (BioGRID) [PMID 21420681]; MACF1 (HPRD) [PMID 15174051]; MAPK6 (IntAct/BioGRID) [PMID 28514442, 33961781]; MBNL1 (BioGRID) [PMID 33961781]; MEOX2 (BioGRID) [PMID 26871637]; MIA2 (HPRD) [PMID 15174051].
FGA interacts with MIS12 (IntAct/BioGRID) [PMID 20360068]; MOCOS (HPRD) [PMID 15174051]; MTIF2 (BioGRID) [PMID 32877691]; MYL4 (HPRD) [PMID 15174051]; NCOA3 (HPRD) [PMID 15174051]; NID1 (BioGRID/HPRD) [PMID 1680863]; NLRC4 (HPRD) [PMID 15174051]; NLRP1 (HPRD) [PMID 15174051]; NPHS1 (HPRD) [PMID 15174051]; NSD2 (IntAct/BioGRID) [PMID 24981860]; OBSL1 (HPRD) [PMID 15174051]; OR2A4 (BioGRID) [PMID 33961781]; OR2T6 (HPRD) [PMID 15174051]; OR3A2 (HPRD) [PMID 15174051]; OR8D2 (HPRD) [PMID 15174051]; P2RX6 (BioGRID) [PMID 33961781]; PALB2 (HPRD) [PMID 15174051]; PASK (IntAct) [PMID 21418524]; PCDH1 (HPRD) [PMID 15174051]; PCED1B (HPRD) [PMID 15174051]; PDE4B (HPRD) [PMID 15174051]; PDZRN4 (HPRD) [PMID 15174051]; PEG3 (HPRD) [PMID 15174051]; PF4V1 (HPRD) [PMID 15174051]; PHF11 (BioGRID) [PMID 33961781].
FGA interacts with PLA2G4F (HPRD) [PMID 15174051]; PLAG1 (HPRD) [PMID 15174051]; PLAT (BioGRID/HPRD) [PMID 3088041, 11170397]; POLR3G (HPRD) [PMID 15174051]; POU6F2 (HPRD) [PMID 15174051]; PPBP (HPRD) [PMID 15174051]; PPP2R2B (BioGRID) [PMID 33961781]; PRG4 (HPRD) [PMID 15174051]; PRNP (IntAct/BioGRID) [PMID 29791485]; PRRC2A (BIND/IntAct/BioGRID/HPRD) [PMID 14667819]; PRSS3 (HPRD) [PMID 15174051]; PTPN5 (HPRD) [PMID 15174051]; QDPR (HPRD) [PMID 15174051]; QTRT2 (HPRD) [PMID 15174051]; RABEPK (HPRD) [PMID 15174051]; RANBP2 (HPRD) [PMID 15174051]; RANBP3 (HPRD) [PMID 15174051]; RESF1 (HPRD) [PMID 15174051]; RHBDD1 (BioGRID) [PMID 33961781]; RING1 (IntAct/BioGRID) [PMID 28514442, 33961781]; RLF (HPRD) [PMID 15174051]; RYR2 (HPRD) [PMID 15174051]; SACS (HPRD) [PMID 15174051]; SAFB2 (HPRD) [PMID 15174051]; SARAF (BioGRID) [PMID 33961781].
FGA interacts with SCAF1 (HPRD) [PMID 15174051]; SCGB1D1 (BioGRID) [PMID 33961781]; SCN5A (HPRD) [PMID 15174051]; SEC61B (HPRD) [PMID 15174051]; SEMA6C (HPRD) [PMID 15174051]; SERPINA5 (HPRD) [PMID 8589203]; SERPINF2 (HPRD) [PMID 14751930]; SERPING1 (HPRD) [PMID 15174051]; SERTAD3 (HPRD) [PMID 15174051]; SETX (HPRD) [PMID 15174051]; SGO2 (HPRD) [PMID 15174051]; SH3BP1 (IntAct/BioGRID) [PMID 32296183]; SH3BP5 (HPRD) [PMID 15174051]; SH3GLB1 (IntAct) [PMID 32814053]; SLA2 (HPRD) [PMID 15174051]; SLC1A5 (HPRD) [PMID 15174051]; SLC25A13 (HPRD) [PMID 15174051]; SLC6A1 (BioGRID) [PMID 33961781]; SLC9A5 (BioGRID) [PMID 33961781]; SLC9A8 (HPRD) [PMID 15174051]; SNX27 (IntAct/BioGRID) [PMID 28514442, 33961781]; SOD1 (IntAct) [PMID 32814053]; SORBS3 (HPRD) [PMID 15174051]; SOX2 (BioGRID) [PMID 34732716]; SPAST (HPRD) [PMID 15174051].
FGA interacts with SPATA31A7 (HPRD) [PMID 15174051]; SRP14 (BioGRID) [PMID 35271311]; SSUH2 (BioGRID) [PMID 33961781]; ST13 (HPRD) [PMID 15174051]; ST6GALNAC6 (BioGRID) [PMID 33961781]; STX17 (BioGRID) [PMID 33961781]; STX1B (IntAct/BioGRID) [PMID 32296183]; STX2 (IntAct/BioGRID) [PMID 32296183]; SYCE1L (BioGRID) [PMID 32296183]; TFIP11 (IntAct/BioGRID) [PMID 32296183]; THBS1 (BioGRID/HPRD) [PMID 9867861]; THRAP3 (HPRD) [PMID 15174051]; TIAM1 (HPRD) [PMID 15174051]; TLN2 (HPRD) [PMID 15174051]; TMEM115 (HPRD) [PMID 15174051]; TMEM43 (IntAct/BioGRID) [PMID 32296183]; TNS3 (HPRD) [PMID 15174051]; TPM1 (IntAct/BioGRID) [PMID 32296183]; TPM3 (IntAct/BioGRID) [PMID 32296183]; TRAPPC11 (HPRD) [PMID 15174051]; TREH (HPRD) [PMID 15174051]; TRIM33 (IntAct/BioGRID) [PMID 26496610]; TRIM6 (BioGRID) [PMID 31992359]; TSC22D1 (HPRD) [PMID 15174051]; TTN (HPRD) [PMID 15174051].
FGA interacts with TTPAL (HPRD) [PMID 15174051]; TTR (HPRD) [PMID 15174051]; TXNDC2 (HPRD) [PMID 15174051]; UBC (BioGRID) [PMID 23314748]; UBE2U (BioGRID) [PMID 33961781]; WIPF2 (BioGRID) [PMID 35271311]; YWHAQ (IntAct/BioGRID) [PMID 28514442, 33961781]; ZBTB33 (HPRD) [PMID 15174051]; ZNF232 (HPRD) [PMID 15174051]; ZNF292 (HPRD) [PMID 15174051]; ZRANB1 (BioGRID) [PMID 35944360].
FGA is in a complex with FGB (CORUM) [PMID 19296670]; FGG (CORUM) [PMID 19296670].